Organism: Mus musculus
Source: TFLink, small- and large-scale evidence (part 1 of 4)

Targets (13375):
Tmem117, Nelfe, Diaph3, Rnf213, Oasl2, Ints6l, Nt5dc1, Olfml2b, Radx, Eid2b, Cep76, Hspa14, Ubxn11, Serpinb10, Mgp, Cxcl10, Mettl21a, Syn1, Zer1, Actr8, Sub1, Entpd1, Scx, Gaa, Ttbk2,
Tmem147, Ssbp3, Tcf19, Herpud2, Rexo1, Pak1ip1, Cd247, Ubxn1, Glyr1, Krit1, Orm1, Pbrm1, Ifi204, Siglech, Zkscan3, Vamp3, Mpp7, Slc8a2, Capza2, Kpna1, Tmem121, Gng7, Prpf39, Ndufs6, Npff,
Hpcal4, Rfc3, Lat, Zfp341, Rorb, Ifngr1, Slc3a2, Enpp5, Ptafr, Spata4, Phtf2, Fbxl13, Cldn34c1, Trav16d-dv11, Higd1a, Aamdc, Wnk4, Cmklr1, Tnf, Tns4, Cdkn3, Tulp4, Lima1, Rpl13, Akap7,
Malsu1, Cyb561d1, Smim1, Nccrp1, Zc3h12b, Sertad3, Micos13, Usf1, Ppp1r7, Lhfpl1, Nub1, Rps14, Aga, Wrnip1, Lmf1, Adgrl2, Pla2g6, Lrfn2, Il27ra, Hbs1l, Gm3625, Mmp12, Tbc1d4, Ccdc191, Rsrp1,
Tmc8, Npb, Ncf4, Utp23, Rarg, Nfyb, Enthd1, Itgb5, Pot1a, Pole, Zbed3, Arhgdib, Tm7sf2, Daxx, Fscn3, Cfap263, Smg6, Phgdh, Oacyl, Hyls1, Rps6ka1, Cbll1, Ripor3, Gdf10, Krcc1,
Cfl1, Vamp1, Esco2, Popdc3, Zfp708, Nop16, Mmgt2, Slc22a17, Hs6st2, Ankzf1, Polb, Tm9sf3, Aasdhppt, Eya2, Col4a1, Gm10447, Chchd5, Capn2, Zfp326, Fosl2, Clcn3, Lrrc8d, Enpp4, Slc22a4, Cyp11a1,
Sema3a, Tjp1, Gm973, Trappc1, Dlgap2, Selp, Clns1a, Prxl2b, Tsc22d2, Mmachc, Rpl39, Pfn4, Bnc1, Icam2, Tmem87a, Tnfrsf14, Mtpap, Gbp11, Tkt, Bicdl1, Adcy7, Phrf1, Kcnip2, Cdhr4, Ppie,
Yipf6, Dnajb5, Mrps5, Sbk1, Gm42791, Supt6, Slpi, Gpr137, Spats2, Ssbp1, Rpp25, Ntn3, Gm10160, Zswim7, Cmc2, Ccdc127, Ccdc12, Fbxo25, Elp6, Setd1b, Il6ra, Mme, Hdgfl3, Hacl1, Parn,
Pbk, Scn8a, Ptcd3, Atp2b4, Rbm12b1, Hemk2, Kank1, Opa1, Maneal, Rbbp6, Anpep, Creld1, Cpeb3, Slc43a1, Rpl23, Bag4, Rubcnl, Cbr4, Ccdc28a, Lrriq3, Usp3, Scai, Alg10, Cish, Fasn,
1700056E22Rik, Arih1, Pdk2, Mmab, Scarf1, Abi3, Adamts14, B3galt1, Rab3il1, Cplane2, Pdxk, Mat2a, Nxph3, Trpa1, Cyb561, Lmcd1, Zfp41, Plekho2, Kctd13, Lamp1, Nipal4, Chtf8, Apeh, Fam53b, Utp20,
Rrp1, Ptpn6, Abhd11, Adgrb3, Plekhm1, Vwa5a, Ncapg2, Zfand5, Dync2li1, Hspa2, Tacc3, Septin4, Kdm4a, Tyro3, Shpk, Tnfaip2, Tmem169, Foxa3, Irx5, Nkx2-6, Eps8l1, Fpgt, Garnl3, Scn2a, Tent4b,
Stard3nl, Rbm38, Prima1, Parp14, Misfa, Lsm10, Ankrd55, Rhno1, Il17rb, Tmod2, Eea1, Gm5617, Il2, Tmem82, Tbkbp1, Gpc1, Dvl3, Fbxw4, Zfp956, Scube3, Pola2, Zbtb17, Aqp7, Rsu1, P4ha1,
Zbtb2, Hspb9, Plbd2, Adam10, Dram2, Irf5, Loxl4, Akap13, Nes, Cysltr2, Pla2g4a, Col5a2, Klhl9, Pgam5, Ddit3, Tspan33, Cpeb2, Cetn2, Cyb5b, Pcsk4, 1810010H24Rik, Polr3a, Prps2, Trim34a, Tmem175,
Fmnl1, Zfand4, Chtop, Tvp23b, Mical1, Jmjd4, Ap3d1, Fcgrt, Clic5, Ifit1, Elk1, Zw10, Rfx4, Lipt1, Stk10, Rnf114, Wwc1, Cpeb1, Gdi1, Pipox, Gipc1, Matn3, Khnyn, Kiz, Pycr3,
Flt1, Homer3, Mon2, Naa80, Rnft1, Mrps21, Ap4b1, Cdk2ap2, Tpcn2, B4galt5, Klf11, Myg1, Ap2a2, Gm28539, Rnpepl1, Vamp5, Pmel, Tcaf1, Cdk1, Acsf3, Anapc4, Slc10a7, Wnt7b, Pigyl, Septin5,
H2ac20, Ndfip1, Ptpn1, Pip4k2b, Cox14, Dhdds, Cyp2ab1, Cntln, Birc6, Snx19, Smarcad1, Ndc1, Psma6, Vps9d1, Tdg, Insyn1, Ugp2, Kdg4, Gtf2ird1, Klhl18, Rarb, Sparc, Phospho2, Cox18, Cd226,
Fam161b, Stub1, Nrp2, Srsf1, Slc4a8, Rab21, Arrdc1, Nphp1, Pcid2, Gm21738, Cd80, Fgr, Urb1, Tut1, Prrx1, Vps18, Ttll9, Vwa8, Prrt2, Serinc4, Cmc1, Syndig1l, Mroh8, Cpne3, Rflnb,
Psph, Dph6, Asxl2, Mrpl16, Isoc1, Rnf20, AI987944, Cdc42se1, Tbx2, Pias1, Ado, Map2k4, Ids, Gm12353, Ccdc73, Rpn1, Hbp1, Kcns2, Adap2, Prrc2a, Zfp551, Zfp454, Numbl, Adamtsl3, Tmem144,
Pms2, Rwdd2a, Gm9978, Rab18, Milr1, Ccz1, Phldb2, Gpr34, Pde4b, Slc37a4, Nampt, Sgsh, Slc25a33, Copb1, D17H6S53E, Snx29, Chac2, Pbld2, Rap1b, Ednra, Ccr7, Gli1, Rpl27, Eno3, Synj2bp,
Ppp3cc, Lrsam1, Lair1, Exoc6b, Adss1, Eml4, Plxnb2, Lrrc66, Cxcr4, Ttc5, Adprhl1, Cacna2d2, Rxfp3, Tns1, Msl3, Spidr, Pfdn6, Pou3f1, Slc46a1, Ak1, Dcstamp, Iscu, Rrs1, Iqgap2, Timm44,
Mmp11, Kif9, Acy3, Fermt3, Trbj2-1, Mapkbp1, Aplnr, Rad54b, Ubr3, Manbal, Itfg2, Cfap299, Lysmd1, Ca13, Adra1a, Vkorc1, Trps1, Ankfy1, 3300002I08Rik, Ufl1, Gtf3c5, Mpo, Ppil6, Psma5, Miga1,
Eya1, Tm9sf2, Efcab5, Srpra, Ch25h, Coro7, Nudt18, Mipep, Fbxw8, Pnck, Zik1, Tmem222, Gdap2, Nptxr, Slc16a5, Desi2, Skil, Fam169b, Kcna3, Anxa6, Igfbp4, Tyw2, Crem, Hilpda, Ap4e1,
Mei4, Gcc2, Rita1, Ppp1r3d, Thbd, Tgfbi, Dusp11, Supt16, Dtx2, Agfg1, Ccnb2, Bnip3, Ptprcap, Pkia, Arpc2, Usp48, Ninj1, Pmp22, Slc6a7, Qrfp, Pknox1, Faap24, Tssc4, Zfp646, Zdhhc14,
Xbp1, Glb1, Polr2m, Ankrd13c, Amotl1, Ms4a6b, Paqr7, Lamtor3, Tlx2, Rsph14, Alkbh1, Tlr2, Aldoa, Hyou1, Katnip, Rpl23a, Olfm1, Atg10, Riok2, Bcl11a, Epg5, Mettl21e, Rexo4, Dvl2, Htatip2,
Rhobtb3, Gm5111, Dock7, Mblac1, Sdha, Ppa1, Rhbdl3, Tmem38a, Sh2b1, Gon4l, Nat2, Klra2, Celsr3, Uggt1, Sec62, Decr2, Reep3, Cblb, Tspyl3, Tmem185a, Minpp1, Acp5, Scaf4, Myl3, Cald1,
Cyp4v3, Csnk1a1, Nckap1, Sardh, Otub2, Celsr2, Cry2, Cenpb, Ccdc177, Gatad2a, Mrpl1, Evi2a, Pik3r2, Slc11a1, Carnmt1, Psmd14, Usp53, Nav1, Evc, Dcdc2a, Zfp455, Drd4, Eif2b4, Cfap157, Ube2z,
Trub1, Prkab1, Xpnpep2, Rpusd3, Cdkl5, Fbxo42, Adamts13, Fa2h, Gon7, Osbp, Acvr2a, Snx11, Ntan1, Rrbp1, Eef2k, Lims1, Mpp4, Fhod1, Evpl, Cnot11, Igfbp6, Zfp207, Tada3, Slc23a2, Commd8,
Scn3b, Trabd2b, Zfp819, Tent4a, Sgo2, Lmbr1l, Snai3, Fzr1, Phyhd1, Slc16a9, Abhd18, Ppdpf, Uba3, Rbpj, Git2, Snx33, Znhit6, Gls, Asic4, Raly, Rab28, Mtdh, Mgarp, Ppp1r16b, Trmu,
Lxn, Hipk3, Trdv1, Dhrs3, Klhl12, Snapc3, Fn3krp, Slc30a5, Eif4g2, Mbd2, Sik3, Slco5a1, Phactr2, Ly6g6d, Bpi, Lrrc71, Aftph, Nr4a3, Pgbd5, C1ra, Sertad1, Peak1, Comp, Zfp111, Pwwp2a,
Pou2af3, Adipoq, Rgs9, Cdh23, Sars1, Slc16a11, Cnppd1, Fbxo48, Rpl30, Ehd2, Gem, Metrnl, Ubqln2, Btbd2, Lat2, Gm11175, Lix1l, Slc1a4, Plxna3, Snrnp200, Zfp395, Brme1, Brf1, H3c2, Mrps24,
Unc93b1, Ly6m, Zfp623, Adamtsl5, Sema4b, Atf6b, Adk, Gipc3, Bcl2a1b, Zfp93, Acadvl, Sema3d, Vdac2, Mtmr11, Plaur, Ampd2, Spp1, Gm10384, Hes6, Adam12, Trav6d-4, Ankrd12, Ccdc137, Arhgap18, Boll,
Gns, Prrt1b, Tmem63b, Calcoco1, Fh1, Sdhc, Cntnap1, Gm26566, Nme9, Gm6658, Eif2a, Fnbp1l, Lpar1, Szt2, Lats1, Atp5f1b, Glrx2, Pcdhb19, Parp4, Trak2, Tbc1d12, Sf3b2, Slc25a11, Ift81, Rev3l,
Grhpr, Actg1, Slc68a2, Ogn, Myo10, Usp42, Ubash3b, Ppp2r2a, Il2ra, Lyar, Cep83, Smad9, Cep152, Svil, Klhl23, Hrh3, Sgcb, Samd4, Pnpla3, Cd46, Tec, Gm9903, Folr1, Ap2a1, Ap5z1,
Slit2, Klrc3, Col11a1, Acbd5, Ubac1, Ccdc88c, Bmp2, S1pr2, Cdk6, Zkscan2, Orc5, Abcc5, Arl4c, Mark3, Fbln1, Ube2w, Pard6b, Atp5pf, Ccdc40, Tnip1, Smc2, Oas2, Pomt1, Kmt5c, Ddx39a,
Bcas3, Trappc2, Rala, Slc35a1, Ankle1, Ambra1, Cartpt, Gnaz, Cfap97, Fgd6, Rrh, Tsc22d3, Il3ra, Ak2, Cdkn2b, Rab11a, Lypla1, Map4k1, Map3k4, Irgm2, Gprc5a, Arl4a, Scrt2, Cemip2, Rabep1,
Tas2r41, Has2, Lrrk2, Pspc1, H2-T24, Nme8, Map3k15, Trav10d, Pdgfb, Kiaa0100, Taf13, Snx5, Fcgr1, Dynll1, 4930544D05Rik, Rbm12b2, Ifnar1, Cracr2a, Cdk19, Mecp2, Csf2rb, Smc4, Osbpl9, Mtnd5, Hnrnpa1,
Zkscan14, Pafah1b1, Cemip, Tmc6, Eif3m, Hyi, Guk1, Gstt1, Vamp2, Arhgap15, Fubp3, Dnaaf5, Stxbp6, Sh3kbp1, Stab2, Stk31, Lin52, Zfp446, Pacsin2, Acot9, Nectin4, Kras, Adcy3, Ube2i, Slc2a10,
Trappc11, Zbtb43, Kdelr1, Katnb1, Gtse1, Caly, Mgme1, Orc4, Plb1, Hat1, Cherp, Nelfcd, Col26a1, Eif5a2, Lyst, Procr, Adad1, Sgsm3, Bst2, Cdh24, Ptges, Ifnar2, Dmrtb1, Irak1, Klhdc8b,
Tyrobp, Rbks, Dnah6, Pdia3, Mapk3, Lgals9, Dusp5, Sephs2, Fbxw17, Msl2, Orc6, A630001G21Rik, Plk1, Sun1, Il18r1, Tmem11, Gm20708, Spag1, Zfp763, Creb3l1, Hexb, Strn4, Dlgap4, Dcaf15, Gpr12,
Rapgef1, Bend5, Skap1, Gulp1, Klhl24, Tti1, Bckdha, Cnot10, Mtcl3, Cnot12, Mapk8ip2, Smdt1, 2610318N02Rik, Uqcrc1, Grin2b, Ubxn2a, Samd11, Chst14, Ppm1j, Ahnak2, Xlr4a, Eif2b1, Tmed7, Lypd6b, H3-3a,
Loxl3, Zfp518b, Mdm4, Tbpl1, Fcna, Sdcbp, Adgrb2, Dysf, Cers2, Fau, Ccdc51, Ramp1, Gm16253, Zfp385b, Vip, Tcf3, Ipmk, Zfp467, Coro6, Noxo1, Grb7, Uck1, Psmd3, Syncrip, Tomm20,
Pbx4, Pde6c, Mrpl41, Frg1, Prpf38b, Osgin2, Pank1, Fnbp1, Hars1, Tmem179b, Prdx3, Cstf3, Sox21, Glmp, Adgre4, Spag9, Gprin1, 9430069I07Rik, Endov, Dexi, Ccdc107, Pcna, Rora, Flna, Pcdhgc3,
Cdk13, Mtr, Thoc6, Cep290, Drp2, Plec, Wwtr1, Atp6v1b2, Mtor, Shisa5, Qars1, Med13, Atp6v0c, Cs, Trmo, Cyth2, Tmem119, Prickle4, Grsf1, Epb41l2, Mul1, Osgep, Man2a2, Tspan9, Vps26b,
Nrf1, Fig4, Tmem273, Otub1, Mogat1, P4htm, Maml3, Gnao1, Tsr3, Aars2, Acat1, Cyb5r1, Serac1, Rragc, Dlx2, Hipk2, Nt5c1a, Ppef2, Tmc7, Tfg, Mtnd1, Rbp4, Dnajc30, Arhgap6, H2-K1,
Tdrp, Tor1aip1, Stpg2, Rab3gap2, Dnajc14, Zdhhc21, Gab3, Arhgef40, Ifi211, Eda2r, Kat7, Nek2, Prpf8, Abcf2, Asb3, Dnajc16, Sdr39u1, Cuta, Ociad2, Gpank1, Ccdc9b, Cycs, Phf11b, Slc39a14, Mageb3,
Irf3, Fnta, Fxr2, Popdc1, Rnpc3, Ift70a1, Gdpgp1, Cacfd1, Gm42878, Cbr1, Phlpp1, Spata18, Fut7, Rock1, Vgf, Etaa1, Dyrk3, Ap1ar, Spata3, Mrpl13, Fgd5, Aph1c, Atl3, Siah3, Gpr68,
Ncor2, Egln1, Eif2ak1, Rnf217, Tfap2b, Utp11, Pycr2, Huwe1, Samhd1, Klf7, Prmt6, Fgf15, C130050O18Rik, Fkbp14, 1700064H15Rik, Isg20l2, Serinc5, Taok1, Armh1, Mlec, Trav16, Zfp157, Mterf3, Hspb6, Itga11,
Aknad1, Clec16a, Prkrip1, Cwc15, Slc19a1, Cacybp, Mpdz, Hal, Pdcd4, H60b, Prdm5, Ltbp4, Smad7, Foxj1, Shroom3, Dynlrb2, Fam110b, Fam149b, Raver1, Slc39a4, Tmem209, Orc2, Tceanc, Cdh13, Exosc8,
Lhx2, Trav18, Itga9, Ica1, Eif2s3x, Rrp1b, Proser2, Ddr2, Cdr2l, Zzz3, Drc1, Hdac5, Unc5b, Dmwd, Narf, Raver2, Chordc1, Fndc5, Egfl7, Zfp169, Sbno2, Csf2rb2, Tjp2, Sytl4, Penk,
Ppp1r2, Etnk2, Rfxank, Pik3c3, Sh3bgrl, Kifc2, Zscan25, Kcng4, Ptprb, Vegfa, Kptn, Immp2l, Ncoa5, Rgmb, Flot2, Nop56, Olfml3, Ces1a, Scyl1, Shroom4, Zfp866, Ptp4a2, Ndufs1, 1600014C23Rik, Arf4,
Ctu2, Ark2n, Smad5, Serpinb12, Pla1a, Ly6a, Elavl1, Atl1, Ptcd1, Fdx1, Slc1a5, Gpr35, Nphp4, Nme5, Olfml2a, Dnttip2, Rnase12, Gm14322, C5ar2, Adamts4, A730061H03Rik, Htra3, Hmces, Nrm, Sft2d2,
Xrcc3, Map4k2, Tfpt, Ube2l3, Dop1b, Ube2s, Decr1, Pfkm, Vps13b, Gm9945, Ltn1, Il13, Rad52, Ssbp4, Ank, Prtg, Fastkd2, Tmem62, Ackr3, Zfp354c, Sh3bgrl3, Dnajc21, Gm6793, Ibtk, Rprd1a,
Sike1, Tnfrsf21, Ly75, Magt1, Nedd8, Gosr2, Gpr55, Rpusd4, Traip, Tecpr2, Bcor, Ankrd9, Gmeb2, Atad2b, Repin1, Nhej1, Vps13a, Gm2174, Medag, Nit1, Mthfd1, Paqr8, Nop58, Nfya, Cox6a1,
Idh3a, Cbfa2t3, Evi5, Med20, Dmpk, Tmie, Or51r1, Casc3, Gins2, Irgq, Zfp809, Luc7l3, Atg5, Chd2, Mef2a, Dennd4b, Rps4x, Prmt2, Plekhb2, Gls2, Col2a1, Arhgef10l, Supt3, Fbxl12, Cxcl11,
Aadat, Nop53, Rnf183, B3gnt8, Pcm1, Alox8, Mob3c, Triqk, Champ1, Nsmf, Reps1, Cog8, Nusap1, Fbxo2, Ctsf, Kidins220, Sdk1, Elovl4, Coa6, Commd9, Gsc2, Tmem53, Cd160, Rnf25, Tmem65,
Baz1b, Zdhhc17, Aunip, Gpi1, Trim35, Pag1, Tmem108, Zfp944, Esrp2, Tbc1d10c, Cd68, Gm10643, Trbj2-2, Ipo4, Timm17a, Fdxacb1, Secisbp2l, Rbfox3, Sh3bgrl2, Rpl3, Nudt22, Tyw1, Sp100, Rdh5, Stam,
Cd320, H2ac15, Psmc4, Traf3, Tmem163, Hcfc1, Atp6v0a1, Cox10, Esrra, Acox3, Crip3, Kdm4d, Zc3h3, Crkl, Prkd1, Rmc1, Plekha3, Rccd1, Bpgm, Zfp971, Pnpla7, Ifi27l2a, Pnliprp1, Vti1a, Htatsf1,
Adamtsl2, Ubash3a, Dpm3, Spns3, Uvssa, Zfp948, Mbnl1, Bcap29, Glt8d2, Zfp202, Lmo2, Alkbh2, Rab23, BC049762, Lpcat4, Dnm1, Ing2, Slc46a3, Fimp1, Rad23b, Carm1, Smim45, Ctdp1, Obsl1, Rars2,
Efr3b, Glt6d2, A930033H14Rik, Ppm1f, Cry1, Hpcal1, Lyrm9, Tnfaip3, Nsun3, Rp9, Mfap5, Polm, Slc1a7, Cep162, Cth, Igsf3, Usp38, Fbxo24, Rps27, Kcnk10, Prss23, Glce, Wwp1, Ensa, Id3,
Ndufs4, Tnfrsf12a, Hmga1, Rufy4, Srrd, Hif1an, Atg14, Myo1h, Tmem80, Ppic, C2cd4b, Kcnk3, Zfp119a, Ramp3, Fbxl19, Ier5l, Mfap1b, Trim14, Nfu1, Gfod2, Sema4d, Orc3, Rhebl1, Cecr2, Itm2c,
Zfp280b, Exoc3l, Ffar2, Uba7, Ralgds, Rph3a, Mrps17, Gm11168, Nfkbib, Klf2, Tph1, Rbm11, Thoc1, Ubxn8, Pitpna, Zmynd10, Nol9, Arl13b, Nlgn2, Lrrc4, Ly6e, Psenen, Rpl32, Cdh15, Sord,
Pgap2, Gm5141, Fignl1, Myef2, Fabp4, Ppip5k1, Cd34, Paqr5, Tm2d1, Samd15, Alg14, Rapgef3, Mrps33, Ccnj, Nr2c2, Il1rl1, Enox1, Dtl, Kif3b, Pebp1, Rpsa, Trmt2a, Slc68a1, Nap1l3, Ttf2,
Calhm2, Ccny, Btg3, Arfip1, Tmem161a, Skp1, Clec2d, Cnr1, Sema6a, Zdhhc8, Rnf144a, Trbv31, Nyap1, Ppil2, Ndufaf1, Cox7b, Apobec1, Ndufs3, Tsr1, Rpain, Bcl2a1c, Cdc123, Arfgef3, Pradc1, Sertm1,
Wdr82, Spata6, Mccc2, Nme7, Enc1, Sucla2, Zfp36l2, Zfp354b, Tubb6, Isg20, Eif3j1, Ncaph2, Ptgs2, Nob1, Lrp4, Dars1, Erc1, Btd, Ago3, Rcbtb2, Ntn1, Prune2, Zfp7, Blvrb, Fsd1l,
Ap2s1, Klhl11, Tmcc3, Msh5, Tmem33, Vwa1, Sox9, Pagr1b, Trem2, Pik3ca, Zc3h10, Lrfn1, Mcm6, Kctd3, Fnip1, Aak1, Arrdc2, Scgb1c1, Nhlrc3, Lsmem1, Nme3, Srrm3, Cxcr6, Stat5a, Zfp942,
Nup153, Fuz, Slc45a4, Gas2l3, Rbm24, Gxylt2, Nphp3, Cytip, Cep295, Fastk, Bicd1, Lekr1, Spink4, Hmox2, Il16, Tmem186, Rundc3b, Mrps12, Usp8, Scpep1, Ttll13, Trbv3, Ddx56, Ptch1, Itih5,
Atxn7l2, Ifih1, Fbxo4, Hsp90b1, Aoc3, Fbxl3, Cdk16, Kbtbd8, Gna11, Kif16b, Espl1, Eefsec, Lrp12, Lsm4, Pygl, Il11ra1, H6pd, Ubn2, Selplg, Trp53i13, Rgs17, Sec24d, Dtx1, Usp33, Itpk1,
Kdelr3, Vezf1, Ptpn3, Vma22, Yipf2, Naaa, Arhgef7, Shroom1, Rc3h1, Trim36, Zbtb24, Edar, Zfp235, Dnai2, Dgkg, Tab2, Galnt16, Gpr180, Sh2b3, Impdh2, Gng8, Prkab2, Traf5, Myl1, Pex7,
Cd300e, Rragb, Gm6034, Tmem94, Pcdhb17, Rell2, Kremen2, Ppp1r15b, 4930408O17Rik, Ppp4r2, Angptl3, Fam228b, Tagap, Nudc, Ccdc117, Lrif1, Trit1, Apc2, Rcan1, Tmem266, Prn, Sugp2, Mocs2, Phf11, Zfp428,
Bpifb4, Dcph1, Zpr1, Hivep3, Ubr5, Ctif, Cenpx, Cope, Qrsl1, Crim1, Slc67a2, H2bc7, Mlxipl, Banf1, Cd200r4, Fut8, Zbed4, Brpf1, Grpel2, Fbxl8, Mmp15, Cda, Tpmt, Hsd17b4, Exosc1,
Os9, Mthfd2, Rarres2, Prpf40a, Pdxp, Tmed8, Pabpn1, Mvb12b, Bclaf1, Naa60, Avil, Slc35e4, Adam17, Dnajc17, Snrpg, Riox1, Gm20662, Elovl1, Marchf6, Lyrm1, Cyrib, Med28, Sgo1, Pgghg, Hdac9,
Pml, Lrrc14b, Tespa1, Rps6ka4, Tmem59, Rwdd1, Shank1, Cdc73, Arpp21, Pabpc1, Pja2, Dab2ip, Kbtbd11, Gjd3, Rnft2, Irf4, Mis12, Lnpk, Arhgef16, Rpp38, Zdhhc23, Metap1d, Hif1a, Tm2d2, Map3k11,
Socs6, Atp8b4, Cklf, Vill, Zfp141, Timm8a1, Smarcd2, Armcx6, Lbr, Saal1, Exosc10, Rrad, Plekho1, Rbm47, Tagln2, Wdr55, Nin, Fmn1, Nek4, 4933408J17Rik, Lrrc45, Clec4a4, Commd7, Ssh3, Rab33b,
Idh1, Ccnf, Nif3l1, Rps6ka3, Tshr, Tnfsf11, Rai14, Wdr45, Txndc16, Pdhx, Trip10, Pak3, Ankhd1, Btbd10, Tnfsf10, Tsnaxip1, Nktr, Cic, Glra2, Klhl22, Tob2, Rab8b, Ankrd1, Cysltr1, Lpcat3,
Dynlrb1, Greb1, Gbp10, Emp1, Elac1, Gpx8, Xrcc5, Ikzf5, Rab5a, Phf13, Tbl2, Tnr, Pak1, Tmem198, Dhx30, Slc25a12, Pcdhgc4, Csde1, Syngr2, Mad1l1, Dhx58, Col5a3, Rnf26, Nars2, Dimt1,
S100a6, Lime1, Oas1b, Tnfrsf23, Ksr2, Sap30l, Paxx, Spata7, Ilrun, C2cd4c, Abcf3, Vmn1r8, Abcb9, Dcun1d1, Phkb, Asb1, Gpr15lg, Wdr12, Casp7, Gapdhs, Cfap77, Dph5, Gm2a, Fam193a, Wdr24,
Uevld, Hs3st1, Zkscan5, Nutm1, Pdzd11, Septin1, Steap2, Dedd2, Clstn2, Rnf126, Scrn3, Cxcl5, Tom1, Fez1, S100a8, Fpgs, Pabir1, Tamalin, Smarcc1, Col6a2, Stx5a, Rbbp5, Irf2, Chst15, Tacc2,
Klf5, Mthfr, Gstt2, Gm43552, Efhc1, Anxa5, Ahctf1, Mppe1, Polr1d, Gprc5b, Ccndbp1, Dnm2, Kif18b, Ogdh, Bloc1s5, Gle1, Zfp746, Frmd4a, Ppp1r26, Msh6, Ppp1r12a, Zap70, Stim2, B4galnt1, Ubp1,
Pex1, Timm13, Pdzd7, Cdc42ep3, Dennd1b, Cr2, Fam117b, Zfp747l1, Yif1a, Plcxd2, Cacul1, Akr1b1, Zfp773, Cnot9, Tmem223, Ldb3, Cxxc5, Hgf, Rfc5, Gm17349, Ankra2, Sltm, Cbx6, Acaca, Ccdc77,
Prkcz, Bag1, Entpd5, Dnajb14, Nsun7, Mprip, Map3k2, Foxred2, Fbxl21, Foxn3, Ppid, Rfng, Ighv1-74, D930020B18Rik, Zfp523, Glt8d1, Slurp1, Ascc3, Pkp4, Zhx1, Nap1l4, Nup37, Cep41, Auh, Mei1,
Ndufa1, Rin1, Phf20l1, Slc6a12, Mov10, Spire2, Cnksr1, Pcyt1b, Scara5, Hace1, Samsn1, Arnt, Preb, Foxc1, Rhoc, Polr2g, Plekha1, Traf1, Them5, C1qc, Pnpla6, Tpr, Gne, Bin3, Slc6a6,
Rnf167, Rras2, Bmf, Vgll4, Efcc1, Lig4, 1700010I14Rik, Arfip2, Rsad1, Acvr1b, Gtpbp4, Mpzl1, Clu, Ttll7, Cst7, Ncbp3, Scn3a, 2810021J22Rik, Ubr1, Zmynd19, Lman2l, Taok2, Cks2, Cnot3, Gtf2b,
Trim59, Rhoa, Septin7, P2rx2, Meis2, Pacs2, Gabarapl2, Prob1, Mpdu1, Ccdc163, Dennd11, Hnrnpr, Trappc6a, Kctd15, Mboat2, Myo1c, Ms4a7, Clec1b, Rab27a, Trappc3l, Naa15, Satb1, Aldoc, Micu3, Fzd8,
Akap3, Entpd7, Smcr8, Elmo1, Sh3gl1, Ddb1, Dpy19l4, Tbc1d15, Nova2, Frrs1, Cdc25b, Churc1, Ccdc92, Timp1, Mef2d, Anxa4, Rpl5, Topors, Kbtbd6, Cfap210, Hnrnpa0, Hagh, Sys1, Ccpg1, Pdk4,
Rpl9, Reep6, Mapt, Spdl1, Col23a1, Mars2, L3mbtl2, Marchf9, Ctnnbl1, Tmem203, Sema3g, Arhgap32, Pigt, Tsen15, F13a1, Fam185a, Hyal3, Gpsm1, Cebpz, Wbp1l, Psma4, Btnl10, Gm3248, Guf1, Mitf,
Star, Slc16a3, Cfap74, Calm2, Tmem37, Tpk1, Yme1l1, Impa1, Amotl2, Zdhhc18, Cenpa, Gdpd1, Pofut4, Gpsm2, Cpne2, Xaf1, Lgals3, Rps6kl1, Dnali1, Ppp1r15a, Slc66a2, Bcs1l, C1s1, Fto, Spata1,
Dipk1a, Pdia6, Aifm2, Nsfl1c, Sirt4, Mcl1, Apbb2, Tchp, Cdk8, Zfp51, Zbtb39, Eeig2, Tmem70, Pcnx2, Fgb, H2-D1, Mta3, Bud13, Tbrg4, Hyal1, Fndc3b, Adprs, Met, Kifc5b, Fundc2,
Snrk, Cpsf2, Gm9936, Gen1, Psen1, Cactin, Slc6a8, Unc119b, Bbs9, Gabpb2, Tspan14, Sfrp1, Aptx, Ccnb1, Bcorl1, Tspan2, Itga5, Zfp687, Vps37a, Gtf3c3, Npepps, Ifit3, Meox1, Dhx36, Sacs,
Gcn1, Phf21a, Rack1, Trappc3, Clec7a, E2f5, Gm16181, Tbc1d16, Ptprm, Fxyd4, Rtn2, Tmem44, Trmt10b, Mylip, Zp1, Mrtfa, Abhd17c, Alg3, Nol4, Insl5, Wfdc17, Pnpla8, Armc2, Abca9, Erlin1,
Crtac1, Ddx46, Rdx, Mideas, Mtfmt, Cln3, Spag16, Klhl20, Klhl15, Bco2, Gal, Lrrc57, Syde2, Zswim9, Mapkapk5, Agtrap, Npm1, Srsf4, Lbp, Eno1, Fgf5, Tas1r1, Cfap45, Dux, Baalc,
Pdlim5, Dclre1a, A430033K04Rik, Prpsap2, Hunk, Zfp251, Mrpl33, Arid2, Trav13d-4, Gm28044, Pdlim7, Eno4, Emp3, Ice1, Cfap20dc, Gpam, Sema4c, Lsm14b, Stard13, Pgpep1, Supt5, Il18rap, Ikzf3, Gnas, Samd8,
Rsph3a, Eif4a3, Cmah, Abracl, Gbp6, Cox7c, S100a2, Mblac2, Farp2, Thsd1, Top3b, Mapk8ip3, Sack1a, Kel, Pard3, Prorsd1, Ftsj3, Lamp2, St3gal6, Syn3, Knstrn, Tmem176b, Ntrk1, Ube4a, Aldh3a2,
Coxfa4l3, Pcdh1, Adora1, Kcnq3, Ccnt1, Eftud2, Akap11, Hemk1, Gins1, Larp1b, Zfpl1, Cul9, Gprasp1, Teddm2, Prim2, Atp6v1d, Rab31, Ube2f, Vma12, Ahnak, Bdh2, Nelfa, B3gnt2, Gpr132, Akap9,
Hpf1, Timm17b, Slc35d1, Gadd45g, Cdipt, Wipf3, Sympk, Selenot, Cmtm7, Rab5if, Mettl5, Enkur, Gm20521, Zfp637, Arl8a, Idh2, Lefty1, Serpinb8, Fam90a1b, Mkrn3, Zfp952, Ncstn, Nbeal1, Mastl, Tnip3,
Kpna2, Rab32, Pgap6, Mrpl24, Polr2a, Mettl25, Hint3, Zfp972, Pard6a, Tbce, Cd55, St6galnac6, Kng2, Uap1, Fbxo6, Slf2, Kat8, Fam171a1, Golph3l, Ptpn7, Ccdc90b, Zfp1006, Zfp706, Slc7a5, Uaca,
Mrps22, Catip, Btf3, Dnaaf11, D830039M14Rik, Slc60a2a, Appbp2, Zfp11, Rilp, Crygn, Srrt, Wipi2, Eif4e, Stard3, Card11, Cars2, Kif13b, Gclc, Srpk1, Flad1, Zfp280c, Cyp4f18, Bnip2, Sergef, Fam199x,
Cdc42ep5, Samd3, Get1, Tmc5, Harbi1, Sox17, Mrto4, Ccr5, 4930523C07Rik, Tspyl1, Gng12, H2-Ab1, Kcnk12, Fbp2, Dusp7, Pick1, Ssr3, Ski, Zfp382, Ubald1, Hpse, Stau1, Ggps1, Syngr4, Ccdc122,
Zmiz2, Isy1, Uqcrc2, Zfp276, Dnajc5, Sec16a, Septin11, Ing5, Fbxo27, Zfp345, Rnf170, Hadhb, Gm10644, Gabbr2, Tigd5, Adipor2, Kdm4c, Nudt21, Dpy19l3, Dipk1c, Slc16a4, Tut7, Pcnx3, Siah1b, Or2t44,
Zfp641, Isoc2b, Adat3, Nacc1, Sirpa, Srd5a3, Plcl1, Aldh16a1, Paxip1, Nlrx1, Srpk2, Gzma, Vamp8, Tmem100, Bad, Tpcn1, Prr14, Dyrk1a, Camk2d, Srrm4, Bnc2, Zfp65, Fam220a, Elp5, Hnrnph1,
Hrob, Cfap119, Neurog3, Cyb5r4, Psmb4, Zfp770, Ube2v1, Slc9d1, Ctxnd1, Rpap1, Cc2d1a, Dnm1l, Surf6, Saysd1, Prrc2c, Zfp553, Rnf43, Dpysl3, Disc1, Gm3468, Slc36a2, Maged1, Pi4ka, Ptpn9, Smo,
Pold1, Ctsa, H1f4, Grcc10, 1700012B07Rik, Cog3, Rnase10, Sema7a, Uspl1, Ctps2, Rnf187, 3110082J24Rik, Tsr2, Krtap19-9b, Flt4, Gtf2i, Ybx1, Mrps14, Bmal2, Cntrl, Ctxn1, Rnf115, Hebp1, Zfp825, L3mbtl3,
Atg4b, Esr1, Dennd4c, Mmp27, Eif1ax, Ifrd1, Hcn1, Zfp493, E2f3, Taok3, Ldaf1, Was, H4c1, Syn2, Ssr2, Nek1, Bzw2, Vash2, Elf5, Angptl2, Chmp1b2, Bola1, Rnd3, Tmem267, Tpm1,
Pacsin1, Psg17, Ahsg, Xpnpep1, Alg1, Vbp1, Tbc1d23, Abraxas1, Kirrel1, Slc25a53, Slc19a2, Cbln3, Gabarapl1, Crygs, Ric8a, Mbd6, Sh3glb2, Mertk, Ulk3, Eipr1, Spata2l, Acad9, Ascc1, Bsnd, Stard9,
Cracdl, Stk11ip, Atrip, Cd3g, Mpp2, Acap2, Disp3, Mettl13, Fcho2, Zfyve1, Vit, Yju2, Kyat1, Pon2, Rbm33, Slc60a2b, Bcat1, 2510039O18Rik, Cnga3, Hsd17b7, Glod4, Dync1li2, Dolpp1, Abca3, Cdc5l,
Gm26965, Synm, Hint2, Tiparp, Xndc1, Mmaa, Macrod2, Rbl1, Pde9a, Rab4a, Fer1l5, Proser3, Dennd5a, Impdh1, Ighv10-1, Sc5d, Kdm1a, Cavin2, Cnot1, Scd4, Psme4, Hmg20b, Hmox1, Prkd2, Pfkl,
Kti12, Pou2f2, Cab39, Haus4, Dennd4a, Actl6a, Pxmp4, Sem1, Rnf4, Cilk1, Sat2, Tmem18, Sox13, Copg1, Gm42688, Smyd2, Kif17, Aste1, Lamtor5, Exd1, Adarb1, Slc33a1, Akr1b8, Ndufs2, Zfp84,
Bmpr2, Frs2, Zc3h18, Dolk, Rpa3, Tssk6, Lrp1, Agk, Commd3, Bag3, Ints6, Usp40, Rps27l, Cd207, Pigv, Cul5, Gnl1, Gm26938, Dpp8, Trib2, Gm15557, Exd2, Mn1, Tmem43, Gtf2a2,
Zfyve16, Ctdnep1, Slc37a2, Tpd52l1, Fosb, Fyttd1, Acbd7, Ero1b, Spata24, Ptgr2, Prrc2b, Coq8a, Hdac8, Gcnt1, Iws1, Ccdc13, Adipor1, Sncb, E4f1, Elp1, Pgm3, Vcf2, Cnpy2, Iqank1, Ttll4,
Fbxo3, Npcd, Adat2, Ypel1, Prdx6, Ifitm6, Prdm1, Btnl9, Gorasp2, Slc25a40, Adgra2, Dhx40, Poc1b, Ptov1, Ssx2ip, Bend7, Wdpcp, Bsdc1, Kctd12, Slc27a4, Serpine1, Nudt17, Tfdp2, Ddhd1, Ncald,
Mtmr3, Fgfrl1, Iqsec1, Ppp2r3a, Ctrc, Scyl3, Col12a1, Manea, Cep295nl, Dnai7, Tnpo1, Rad17, Kif20b, Thbs2, C4b, Ube3c, Rbm22, Rbsn, Best1, Tlk1, Cenpw, Cep164, Washc1, Gripap1, Tmbim6,
Ccdc110, Zfp451, Polg2, Fzd5, Hdlbp, Scand1, Senp5, Krt80, Snx15, Zfp558, Mogs, Faap20, Thumpd3, Galnt13, Tmod4, Crybg1, Fam174b, Fzd9, Hdac10, Unc13a, Bbx, Cenpc1, Brwd3, Il10rb, Zfp664,
Nsa2, Fam222a, Fbxl18, Cenph, Yipf4, Oasl1, Sp3, Hps5, Itgav, Aurkaip1, Ca8, Pdcd1, Smim14, Cdk18, Gde1, 9530068E07Rik, Ptcra, Eral1, Lztfl1, Cep128, Gm10306, Arid1a, Fchsd2, Bbs5, L3hypdh,
Sos2, Mns1, Pknox2, Zranb1, Tshz2, Slc35g1, Slc38a6, Dcaf1, Kctd18, Sgf29, Cyth4, Nnmt, Ccdc116, Tex50, Map9, Wrn, Klhl2, Prrx2, Ubc, Itm2b, Magi1, Diablo, Mocs1, Nkg7, Haus1,
Gpn1, Klra17, Dpcd, Csnk2a1, Ttc4, Kirrel3, Cep19, Myl10, Cnpy3, Dcun1d5, BC025920, Auts2, Acox1, Prpf38a, Tfdp1, Ccnd1, Rabggta, Fcrl2, Cluh, Dnajc8, Adamts8, Strip2, Sox8, Odad1, Slc67a1,
Rbms1, Ccdc134, Suclg2, Sipa1, Bpnt1, Rac2, Mrpl2, Tmbim4, Zfp85, Lmbrd2, Cfap52, Plrg1, Ogfr, Prlhr, Ccne2, Gbp7, Ercc8, Tars1, Dact2, Ptpn18, Tgif1, Spg7, Arfgap1, Cd72, Jmjd7,
Boc, Hcfc2, Pdap1, Txnl4a, Znhit2, Kank2, Ubxn10, Gbp4, Nkapl, Apool, Pdp1, Ring1, Ube3d, Slc25a20, Usf3, Itprip, Ube2a, Nectin2, Vps33a, Nfxl1, Tmem132a, Tsacc, Sdhb, Dbh, Ssmem1,
Ccdc8, Arhgef25, Dohh, Plcl2, Slc38a2, Polr2c, Xpo1, Selenok, Fbxl14, Rcn3, Zfp219, Aldh3b1, St7, Hirip3, Selenoh, Mfhas1, Sult4a1, Svop, Tor1a, Clptm1, Osmr, Stap1, Cldn15, Tnfaip8l3, 2310057M21Rik,
Itga10, Lrp3, Dhx38, Xkr5, Plcd4, Cnot7, Ttc39d, Pigk, Lrrc39, Map10, Cd244a, Rtcb, Slc39a10, Ctps1, Mettl17, Hrct1, Emilin3, Perm1, Madcam1, Upp1, Chst12, Nav3, Sgce, Syk, Crlf2,
Nod1, Wdr3, Fam107b, Sec24b, 5730596B20Rik, Rtf1, Hebp2, Med4, Npas2, Dhx37, Tspan12, Amz2, 4930558K02Rik, Nat8f4, Man1b1, Suv39h1, Mfap1a, Ehd1, Tmem237, Capzb, Ebf3, Mfap3, Glipr1, Irak1bp1, Crk,
Cryba2, Zbtb7a, Tm7sf3, Obi1, Pld4, Trip12, Kbtbd4, Trim44, Pik3r3, Lrrc3c, Foxk2, Zfp709, Serp1, Fchsd1, Spryd4, Nat8f1, Hdac4, Tlcd3b, Vash1, Hsp90aa1, Adck1, Syt2, Exoc6, Tomm5, Cmpk1,
Scamp1, Snx16, Zfp638, Phlpp2, Postn, Trafd1, Chmp5, Trappc9, Mrps28, Fer, Dcps, Cfap20, Fxyd1, Frmd5, Ccl7, Cask, Tspan8, Rybp, Tdp2, Zbtb21, Agpat2, Usp11, Asap3, Commd1, Zfp947,
Rab3a, Ttc32, Zbtb8a, Mllt10, Atp4a, Aip, Pum3, Sptssa, Sar1b, Dtd2, Mcpt8, Srgap2, Ezh2, Myo9b, Col4a2, Izumo1r, Rhbdd2, Zbtb8os, Fat1, Ctr9, Ern1, Pet117, Wdr11, Nae1, Tango2,
Cdkn2a, Foxp4, Tigit, Il4i1, Nectin3, Zfp459, Rbp7, Zfp764l1, Cdkn1a, Vps37c, Cd300c, Bhlhe41, N4bp1, Idnk, Shf, Neurl2, Wdr5, Ripor1, Tars3, Htra2, Zfp64, 2010109A12Rik, Trim12c, Nxpe3, Micu1,
Gid4, Cebpzos, Scn4a, Lgals3bp, Taar6, Tceal9, Stat5b, Gabbr1, Mturn, Sugp1, Lst1, Borcs7, Ifitm10, Jaml, Nherf1, Mndal, Cfap69, Hey2, Ak6, Abhd16a, Klhl28, Ankrd6, Ggta1, Tpi1, Smyd5,
Abca2, Retreg3, Fbxo30, Calhm5, Ccdc88a, Anapc15, Wipi1, Ccl4, 1700001O22Rik, Zfp810, Prodh2, Jun, Aagab, Rtn4, Cand2, Myh10, Gm43720, Heatr5a, Rell1, Kbtbd3, Slc27a2, Styx, Ppp2r1a, Lfng, Gdnf,
Prx, U2af2, Egr2, Dus2, Eif3g, Palm3, Omp, Rtel1, Map2k1, Man2a1, Fgf3, Gcnt4, Trmt13, Mcf2l, Pa2g4, Ubl4a, Coa5, Lrpap1, Mrps16, Tmem79, Cdnf, Ttf1, Tph2, Chrnd, Tcta,
Dclk2, Psmd2, Vav2, Srp9, Ubl5, Ark2c, Mix23, Chtf18, Trav4-4-dv10, Sectm1b, Msl3l2, Pbx2, Ell2, Gpaa1, Mvp, Miip, Xpc, St14, Rbck1, Chil3, Plch1, Plekhm3, Twsg1, Sox5, Ddx52,
Rnf168, Pwwp2b, Esyt2, Atr, Dnajc2, Slc17a6, Hhat, Bend6, Ing1, Tmem260, Cd47, Sema3b, Tinagl1, Cerk, Slc25a46, Fzd1, Serpina3f, Pigq, Lpar3, Il2rg, Abcb10, Ralgapa1, Rnf11, H2-Q7, Terf1,
Zfp414, Plekhh2, Ggh, Sorcs2, Setbp1, Iigp1c, Pla2g12a, Ngly1, Lama5, Plcd1, Mynn, Pogk, Cct3, Nfe2l3, Mus81, Ptp4a3, Nck2, Arhgap9, Arhgap35, Heatr6, Tesmin, P3h4, Treml4, Gsto2, Adamts10,
Psmb8, Tspan18, Trim80, Ndufaf4, Nr2f2, Sh3pxd2a, Uba6, Map3k7cl, Tlr9, Pip4k2a, Rb1cc1, Abhd12, Echdc3, Bet1l, Borcs5, Papln, Efemp1, Robo1, Vps72, Zcchc17, Ccdc22, Efna3, Mrps25, Zdhhc4, Pfkfb2,
Sorbs2, Pimreg, Gpat3, Slc71a2, Ftl1, 1700020L13Rik, Pigw, Atp13a4, Mlf1, Trim21, Taz, Tgfa, Kiaa0895, Parp2, Fhit, Lamtor2, Cyth1, Rdh13, Nsmce4a, Ccdc74a, E2f1, Got2, Creb3, Coa4, Creb5,
Cystm1, Rnf166, Pilrb2, Ttpal, P4ha3, Smim11, Commd6, Fmr1, Ap3s2, Ctxn2, Galnt2, Atad5, Erg28, Pou5f1, Pepf, Map2k5, Tut4, Tab1, Cstb, Limd1, Neurl1b, Ptgr1, Marchf4, Rpgrip1, Yeats4,
Slc60a2c, Cisd1, Map4, Paip2, Sec23a, St13, Gzmb, Adam9, Mcfd2, Enpep, Aloxe3, Dusp4, Dpf1, Med26, Pgd, Lix1, Zfp827, Extl3, Twf2, Myo18a, Zfp300, Tmsb15l, Taf5l, Snx3, Ramac,
Mob1b, Acad8, Fastkd5, Gm37988, Dgkz, Cd6, Basp1, Fam221a, Pcnx4, Ercc6l, Hes2, Lmod1, B4galnt3, Dnajc1, Cipc, Zfp532, Hk1, Ddx60, Zfp160, Polr3b, Fancb, Calm3, Ninl, Pfas, Zfyve21

Transcription factor: Hdac2 (histone deacetylase 2)
